embryonic central nervous system
Drosophila melanogaster, FlyBase phenotype annotations (phenotypic class, or the anatomical structure affected)

Genes whose perturbation gives this phenotype (4):
- gsb (gooseberry): gsb<IIX62> PMID:8026326; gsb<hs.PZ> (conditional ts) PMID:8026326
- seq (sequoia): seq<22> PMID:11709187
- trio (trio): trio<unspecified> PMID:11919634
- tum (tumbleweed): tum<14> PMID:10521399
